cellular iron ion homeostasis
Homo sapiens, miEAA, miRPathDB GO Biological process mature

microRNAs (5):
- hsa-miR-145-5p
- hsa-miR-203a-3p
- hsa-miR-378a-3p
- hsa-miR-22-3p
- hsa-miR-138-1-3p
